Acidithiobacillus caldus ATCC 51756: curated Gene Ontology annotations
Source: UniProt-GOA
Evidence codes: EXP inferred from experiment

sucrose synthase activity (molecular function, GO:0016157)
- Acaty_c1477 (Sucrose synthase): enables, EXP PMID:25846332
